Organism: Homo sapiens
Source: Harmonizome dataset DGIdb Drug Targets 2026
Set type: drug
Association: protein-drug associations by data aggregation and curation
Measurement: association by data aggregation

Genes (15):
DRD5 DRD1 KCNH2 HTR6 DRD2 HTR7 HTR1B CBX1 HRH1 USP1 HTR2A CYP2D6 TP53 CYP1A2 EHMT2

Gene set: FLUPHENAZINE HYDROCHLORIDE
Link: https://dgidb.org/results?searchType=drug&searchTerms=FLUPHENAZINE HYDROCHLORIDE
